Organism: Mus musculus
Source: MSigDB 2026.2.Mm, GO biological process

Members (140):
Ager Anxa1 Ap3b1 Arg2 Armc5 Ascl2 Atp7a Batf Bcl3 Bcl6 Braf Brd2 Brd4 Cbfb Ccl19 Ccr2 Ccr7 Cd160 Cd274 Cd44 Cd55 Cd55b Cd69 Cd81 Cd83
Cdh26 Cebpb Cracr2a Ctsl Entpd7 Ep300 Foxp1 Foxp3 Fut7 Gadd45g Gata3 Gimap3 Gimap5 Gpr183 Gpr65 Hlx Hmgb1 Icos Icosl Ifitm2 Ifitm3 Il10 Il12a Il12b Il12rb1
Il12rb2 Il18 Il18r1 Il2 Il21 Il23a Il27 Il2rg Il4 Il4ra Il6 Il6ra Irf1 Irf4 Irgm1 Jak2 Jak3 Kcnk18 Klhl25 Kmt2a Lef1 Lgals1 Lgals9 Lilrb4a Loxl3
Ly9 Malt1 Men1 Mir301 Mir326 Mtor Myb Nckap1l Ncor1 Nfkbid Nfkbiz Nkg7 Nkx2-3 Nlrp3 Opa1 Otud5 Pax1 Pdp2 Pf4 Pik3r1 Pla2g2d Prkcq Prkcz Ptger4 Rara
Rc3h1 Rc3h2 Relb Ripk2 Rora Rorc Rsad2 Runx1 Runx3 Sash3 Satb1 Sema4a Sh3rf1 Shb Slamf6 Smad7 Socs1 Socs5 Spn Stat3 Stat4 Stat5a Stat6 Stoml2 Tarm1
Tbk1 Tbx21 Tcirg1 Tgfb1 Tgfbr2 Tmem98 Tnfsf18 Tnfsf4 Tox Twsg1 Vsir Xcl1 Zbtb7b Zc3h12a Zfp35

Gene set: GOBP_CD4_POSITIVE_ALPHA_BETA_T_CELL_ACTIVATION
CD4-positive, alpha-beta T cell activation
Exact source: GO:0035710
